Curated Gene Ontology annotations of one organism
Evidence codes: ISS sequence or structural similarity

water channel activity (molecular function, GO:0015250)
- AQP2 (Aquaporin-2): enables, ISS

protein homotetramerization (biological process, GO:0051289)
- AQP2: involved in, ISS

water transport (biological process, GO:0006833)
- AQP2: involved in, ISS

apical plasma membrane (cellular component, GO:0016324)
- AQP2: located in, ISS

basolateral plasma membrane (cellular component, GO:0016323)
- AQP2: located in, ISS

cell surface (cellular component, GO:0009986)
- ADRA2B (Alpha-2B adrenergic receptor): located in, ISS

cytoplasmic vesicle membrane (cellular component, GO:0030659)
- AQP2: located in, ISS

plasma membrane (cellular component, GO:0005886)
- ADRA2B: located in, ISS
- AQP2: located in, ISS

Organism: Amblysomus hottentotus
